# benzodiazepine receptor binding

Organism: Rattus norvegicus
Source: Gene Ontology annotations
Aspect: molecular function
Evidence codes: IBA biological aspect of ancestor; IDA direct assay; ISO sequence orthology; ISS sequence or structural similarity

Binding to a peripheral benzodiazepine receptor (PBR).

Genes annotated directly (3):
- Dbi (diazepam binding inhibitor, acyl-CoA binding protein): enables, IDA PMID:6304714
- Rimbp3 (RIMS binding protein 3): enables, IBA
- Tspoap1 (TSPO associated protein 1): enables, ISS; IBA; ISO

Identifier: GO:0030156
Parent terms: is a signaling receptor binding
